Gene set: beta^0^ Thalassemia
Species: Homo sapiens
Database: Enrichr library DisGeNET
Set type: genes associated with a disease
Resource: https://www.disgenet.org

Genes (22):
- APOB (apolipoprotein B)
- CD37 (CD37 molecule)
- COX8A (cytochrome c oxidase subunit 8A)
- FUT4 (fucosyltransferase 4)
- GATA1 (GATA binding protein 1)
- HBA1 (hemoglobin subunit alpha 1)
- HBA2 (hemoglobin subunit alpha 2)
- HBB (hemoglobin subunit beta)
- HBD (hemoglobin subunit delta)
- HBE1 (hemoglobin subunit epsilon 1)
- HBFQTL2 (hereditary persistence of fetal hemoglobin, heterocellular)
- HBG1 (hemoglobin subunit gamma 1)
- HBZ (hemoglobin subunit zeta)
- HPFH2 (hereditary persistence of fetal hemoglobin, heterocellular, Indian type)
- IL6 (interleukin 6)
- LINC01194 (long independently transcribed non-coding RNA 1194)
- OR13J1 (olfactory receptor family 13 subfamily J member 1)
- PMCH (pro-melanin concentrating hormone)
- SEA (S13 erythroblastosis (avian) oncogene homolog)
- STK3 (serine/threonine kinase 3)
- TNF (tumor necrosis factor)
- TRIO (trio Rho guanine nucleotide exchange factor)
